# Winchester syndrome

Organism: Homo sapiens
Source: Rat Genome Database disease ontology annotations
Evidence codes: EXP inferred from experiment; IAGP association of genotype and phenotype

A syndrome that is characterized by a loss of bone tissue particularly in the hands and feet.

Genes annotated directly (1):
- MMP14 (matrix metallopeptidase 14): EXP from CTD; IAGP from ClinVar; IAGP from OMIM; 2 more

Identifier: DOID:0080696
Synonyms: MMP14-RELATED CONDITION; Winchester disease; Winchester-Grossman disease; Winchester-Grossman syndrome; WNCHRS
Parent terms: is a osteoporosis; is a syndrome; is a Osteolysis; is a Growth Disorders; is a Contracture; is a Multiple Abnormalities; is a Corneal Opacity
